microRNA set: Cleavage of the damaged purine
Species: Homo sapiens
Database: miEAA, miRPathDB Reactome mature

microRNAs (33):
- hsa-miR-100-5p
- hsa-miR-1238-5p
- hsa-miR-1276
- hsa-miR-1287-5p
- hsa-miR-1293
- hsa-miR-138-5p
- hsa-miR-146a-3p
- hsa-miR-296-3p
- hsa-miR-31-5p
- hsa-miR-34a-5p
- hsa-miR-363-5p
- hsa-miR-3935
- hsa-miR-3940-5p
- hsa-miR-4483
- hsa-miR-4507
- hsa-miR-4758-5p
- hsa-miR-4766-5p
- hsa-miR-5004-3p
- hsa-miR-5693
- hsa-miR-615-3p
- hsa-miR-629-5p
- hsa-miR-652-3p
- hsa-miR-6745
- hsa-miR-6748-5p
- hsa-miR-6756-5p
- hsa-miR-6766-5p
- hsa-miR-6802-5p
- hsa-miR-6822-3p
- hsa-miR-6839-3p
- hsa-miR-760
- hsa-miR-8057
- hsa-miR-92b-5p
- hsa-miR-98-5p
